Organism: Homo sapiens
Source: HGNC gene groups

Members (3):
- HUS1
- RAD1
- RAD9A

Gene group: Checkpoint clamp complex
References: PMID:31776186.
Identifier: HGNC group 1339
